GO term: DNA topoisomerase type II (double strand cut, ATP-hydrolyzing) activity
Species: Drosophila melanogaster
Database: Gene Ontology annotations
Description: Catalysis of a DNA topological transformation by transiently cleaving a pair of complementary DNA strands to form a gate through which a second double-stranded DNA segment is passed, after which the severed strands in the first DNA segment are rejoined, driven by ATP hydrolysis. The enzyme changes the linking number in multiples of 2.
Identifier: GO:0003918
Synonyms: DNA topoisomerase type II activity
Parent terms: is a DNA topoisomerase activity; is a ATP-dependent activity, acting on DNA
Aspect: molecular function
Evidence codes: EXP inferred from experiment; IBA biological aspect of ancestor; IDA direct assay; IEA electronic annotation

Genes annotated directly (2):
- mei-W68 (meiotic W68): enables, IEA
- Top2 (Topoisomerase 2): enables, IDA PMID:10751154; EXP PMID:10786800; EXP PMID:1328202; IDA PMID:2547764; 5 more
